glia
Homo sapiens, Harmonizome dataset GeneRIF Biological Term Annotations

The delicate network of branched cells and fibers that supports the tissue of the central nervous system. (BRENDA Tissue and Enzyme Source Ontology, BTO_0000524)

Set type: biological term
Association: gene-biological term associations from literature-supported statements describing functions of genes
Measurement: association by literature curation

Genes (72):
- AGER (advanced glycosylation end-product specific receptor)
- APP (amyloid beta precursor protein)
- BAX (BCL2 associated X, apoptosis regulator)
- BCL2 (BCL2 apoptosis regulator)
- BDNF (brain derived neurotrophic factor)
- CALCA (calcitonin related polypeptide alpha)
- CAV1 (caveolin 1)
- CD163 (CD163 molecule)
- CD44 (CD44 molecule (IN blood group))
- CNR1 (cannabinoid receptor 1)
- CNR2 (cannabinoid receptor 2)
- CRB1 (crumbs cell polarity complex component 1)
- CRB2 (crumbs cell polarity complex component 2)
- CRHR1 (corticotropin releasing hormone receptor 1)
- CSF1R (colony stimulating factor 1 receptor)
- CSPG4 (chondroitin sulfate proteoglycan 4)
- FLNA (filamin A)
- GDNF (glial cell derived neurotrophic factor)
- GJA1 (gap junction protein alpha 1)
- GLRX2 (glutaredoxin 2)
- GMFB (glia maturation factor beta)
- GRIA3 (glutamate ionotropic receptor AMPA type subunit 3)
- HGF (hepatocyte growth factor)
- HMGB1 (high mobility group box 1)
- HTT (huntingtin)
- IFNG (interferon gamma)
- IL17A (interleukin 17A)
- IL1B (interleukin 1 beta)
- IL6 (interleukin 6)
- IL7 (interleukin 7)
- ITGB1 (integrin subunit beta 1)
- ITGB8 (integrin subunit beta 8)
- LRRK2 (leucine rich repeat kinase 2)
- MAPT (microtubule associated protein tau)
- MST1R (macrophage stimulating 1 receptor)
- MTOR (mechanistic target of rapamycin kinase)
- MUC1 (mucin 1, cell surface associated)
- MXRA8 (matrix remodeling associated 8)
- NAMPT (nicotinamide phosphoribosyltransferase)
- NFASC (neurofascin)
- NRG1 (neuregulin 1)
- NRTN (neurturin)
- NTRK3 (neurotrophic receptor tyrosine kinase 3)
- P2RX7 (purinergic receptor P2X 7)
- PATZ1 (POZ/BTB and AT hook containing zinc finger 1)
- PAX6 (paired box 6)
- PCSK1 (proprotein convertase subtilisin/kexin type 1)
- PCSK2 (proprotein convertase subtilisin/kexin type 2)
- PCSK6 (proprotein convertase subtilisin/kexin type 6)
- PDGFD (platelet derived growth factor D)
- PDGFRB (platelet derived growth factor receptor beta)
- PINK1 (PTEN induced kinase 1)
- PPARG (peroxisome proliferator activated receptor gamma)
- PTK2 (protein tyrosine kinase 2)
- PTPN11 (protein tyrosine phosphatase non-receptor type 11)
- QKI (QKI, KH domain containing RNA binding)
- S100B (S100 calcium binding protein B)
- SLC1A6 (solute carrier family 1 member 6)
- SOD1 (superoxide dismutase 1)
- SORL1 (sortilin related receptor 1)
- SOX10 (SRY-box transcription factor 10)
- SOX4 (SRY-box transcription factor 4)
- SOX8 (SRY-box transcription factor 8)
- SOX9 (SRY-box transcription factor 9)
- SPARCL1 (SPARC like 1)
- STIP1 (stress induced phosphoprotein 1)
- TLR2 (toll like receptor 2)
- TLR4 (toll like receptor 4)
- TNF (tumor necrosis factor)
- TP53 (tumor protein p53)
- TRAF3IP2 (TRAF3 interacting protein 2)
- UFL1 (UFM1 specific ligase 1)
